Set: cancerous
Species: Homo sapiens
Database: Harmonizome dataset GeneRIF Biological Term Annotations
Set type: biological term
Association: gene-biological term associations from literature-supported statements describing functions of genes
Measurement: association by literature curation

Genes (143):
- AGTR1 (angiotensin II receptor type 1)
- AKR1B1 (aldo-keto reductase family 1 member B)
- ALDH1A1 (aldehyde dehydrogenase 1 family member A1)
- ALDH3A1 (aldehyde dehydrogenase 3 family member A1)
- ANXA1 (annexin A1)
- AR (androgen receptor)
- ATOH1 (atonal bHLH transcription factor 1)
- ATP2B4 (ATPase plasma membrane Ca2+ transporting 4)
- ATP5F1B (ATP synthase F1 subunit beta)
- BCAS3 (BCAS3 microtubule associated cell migration factor)
- BMI1 (BMI1 proto-oncogene, polycomb ring finger)
- BRCA1 (BRCA1 DNA repair associated)
- BSG (basigin (Ok blood group))
- BUB1 (BUB1 mitotic checkpoint serine/threonine kinase)
- C1QA (complement C1q A chain)
- CDCA8 (cell division cycle associated 8)
- CDCP1 (CUB domain containing protein 1)
- CDH1 (cadherin 1)
- CDK2 (cyclin dependent kinase 2)
- CDKN2A (cyclin dependent kinase inhibitor 2A)
- CIP2A (cellular inhibitor of PP2A)
- CLEC10A (C-type lectin domain containing 10A)
- CTNNA1 (catenin alpha 1)
- CTNNBIP1 (catenin beta interacting protein 1)
- CTSL (cathepsin L)
- CUZD1 (CUB and zona pellucida like domains 1)
- CXCL1 (C-X-C motif chemokine ligand 1)
- CXCL8 (C-X-C motif chemokine ligand 8)
- CXCR6 (C-X-C motif chemokine receptor 6)
- CYP19A1 (cytochrome P450 family 19 subfamily A member 1)
- CYP2E1 (cytochrome P450 family 2 subfamily E member 1)
- DEFA1 (defensin alpha 1)
- DEFA3 (defensin alpha 3)
- DLC1 (DLC1 Rho GTPase activating protein)
- DNMT1 (DNA methyltransferase 1)
- DPYD (dihydropyrimidine dehydrogenase)
- EGLN1 (egl-9 family hypoxia inducible factor 1)
- EGLN2 (egl-9 family hypoxia inducible factor 2)
- EGLN3 (egl-9 family hypoxia inducible factor 3)
- ERBB2 (erb-b2 receptor tyrosine kinase 2)
- FHIT (fragile histidine triad diadenosine triphosphatase)
- FOXA1 (forkhead box A1)
- FOXO1 (forkhead box O1)
- FOXP3 (forkhead box P3)
- GJB1 (gap junction protein beta 1)
- GKN1 (gastrokine 1)
- GLUL (glutamate-ammonia ligase)
- GPRC5A (G protein-coupled receptor class C group 5 member A)
- GSK3B (glycogen synthase kinase 3 beta)
- GSTM4 (glutathione S-transferase mu 4)
- H2BC21 (H2B clustered histone 21)
- HAMP (hepcidin antimicrobial peptide)
- HECW1 (HECT, C2 and WW domain containing E3 ubiquitin protein ligase 1)
- HIF1A (hypoxia inducible factor 1 subunit alpha)
- HK1 (hexokinase 1)
- HMGB1 (high mobility group box 1)
- HOXA13 (homeobox A13)
- HSPA1B (heat shock protein family A (Hsp70) member 1B)
- IGF2BP3 (insulin like growth factor 2 mRNA binding protein 3)
- IGFBP7 (insulin like growth factor binding protein 7)
- IL10 (interleukin 10)
- IL6 (interleukin 6)
- ILK (integrin linked kinase)
- ITGB1 (integrin subunit beta 1)
- KDM1A (lysine demethylase 1A)
- KLF9 (KLF transcription factor 9)
- KLK6 (kallikrein related peptidase 6)
- KRT18 (keratin 18)
- KRT8 (keratin 8)
- LEFTY1 (left-right determination factor 1)
- LGALS9 (galectin 9)
- LHCGR (luteinizing hormone/choriogonadotropin receptor)
- LIMS1 (LIM zinc finger domain containing 1)
- MALAT1 (metastasis associated lung adenocarcinoma transcript 1)
- MECP2 (methyl-CpG binding protein 2)
- MIR21 (microRNA 21)
- MMP2 (matrix metallopeptidase 2)
- MRTFA (myocardin related transcription factor A)
- MRTFB (myocardin related transcription factor B)
- MTA1 (metastasis associated 1)
- MTSS1 (MTSS I-BAR domain containing 1)
- NAT1 (N-acetyltransferase 1)
- NEWENTRY
- NR1H3 (nuclear receptor subfamily 1 group H member 3)
- NUCKS1 (nuclear casein kinase and cyclin dependent kinase substrate 1)
- NUCLEOLIN (nucleolin multifunctional protein)
- P2RY2 (purinergic receptor P2Y2)
- PCA3 (prostate cancer associated 3)
- PDCD4 (programmed cell death 4)
- PDYN (prodynorphin)
- PELP1 (proline, glutamate and leucine rich protein 1)
- PLAUR (plasminogen activator, urokinase receptor)
- POU5F1 (POU class 5 homeobox 1)
- PRKCZ (protein kinase C zeta)
- PSCA (prostate stem cell antigen)
- PTEN (phosphatase and tensin homolog)
- PTTG1 (PTTG1 regulator of sister chromatid separation, securin)
- RASSF1 (Ras association domain family member 1)
- RB1 (RB transcriptional corepressor 1)
- RBM5 (RNA binding motif protein 5)
- RHOA (ras homolog family member A)
- SATB1 (SATB homeobox 1)
- SCGB3A1 (secretoglobin family 3A member 1)
- SECTM1 (secreted and transmembrane 1)
- SERPINB5 (serpin family B member 5)
- SGPL1 (sphingosine-1-phosphate lyase 1)
- SGTA (small glutamine rich tetratricopeptide repeat co-chaperone alpha)
- SMAD2 (SMAD family member 2)
- SPARC (secreted protein acidic and cysteine rich)
- SPP1 (secreted phosphoprotein 1)
- SSTR2 (somatostatin receptor 2)
- SSTR3 (somatostatin receptor 3)
- ST14 (ST14 transmembrane serine protease matriptase)
- STAT3 (signal transducer and activator of transcription 3)
- STAT6 (signal transducer and activator of transcription 6)
- STS (steroid sulfatase)
- STYK1 (STY kinase 1)
- SULF1 (sulfatase 1)
- SULT2B1 (sulfotransferase family 2B member 1)
- TERT (telomerase reverse transcriptase)
- TGFB1 (transforming growth factor beta 1)
- TGFB3 (transforming growth factor beta 3)
- TGFBI (transforming growth factor beta induced)
- TGFBR2 (transforming growth factor beta receptor 2)
- TGFBR3 (transforming growth factor beta receptor 3)
- TK1 (thymidine kinase 1)
- TLR3 (toll like receptor 3)
- TLR4 (toll like receptor 4)
- TMEM97 (transmembrane protein 97)
- TNFAIP6 (TNF alpha induced protein 6)
- TP53 (tumor protein p53)
- TP73 (tumor protein p73)
- TSPAN1 (tetraspanin 1)
- TWIST1 (twist family bHLH transcription factor 1)
- TYMS (thymidylate synthetase)
- UCN3 (urocortin 3)
- VEGFA (vascular endothelial growth factor A)
- WFDC2 (WAP four-disulfide core domain 2)
- WNT1 (Wnt family member 1)
- WWOX (WW domain containing oxidoreductase)
- XAGE1B (X antigen family member 1B)
- YTHDC1 (YTH N6-methyladenosine RNA binding protein C1)
- ZEB1 (zinc finger E-box binding homeobox 1)
